Organism: Homo sapiens
Source: Harmonizome dataset GeneRIF Biological Term Annotations
Set type: biological term
Association: gene-biological term associations from literature-supported statements describing functions of genes
Measurement: association by literature curation

Genes (14):
- APOE (apolipoprotein E)
- NPY (neuropeptide Y)
- RYR1 (ryanodine receptor 1)
- TNC (tenascin C)
- SLC12A3 (solute carrier family 12 member 3)
- PTGDS (prostaglandin D2 synthase)
- PAFAH1B2 (platelet activating factor acetylhydrolase 1b catalytic subunit 2)
- PLAT (plasminogen activator, tissue type)
- COMT (catechol-O-methyltransferase)
- EDN1 (endothelin 1)
- MAPK1 (mitogen-activated protein kinase 1)
- CRP (C-reactive protein)
- NOS3 (nitric oxide synthase 3)
- HP (haptoglobin)

Gene list: vasospasm
